Set: BLOOD MODULE 2 1 CYTOTOXIC CELLS
Species: Homo sapiens
Database: SignatureDB (Staudt laboratory)

Genes (158):
- ABHD14A
- GRK3
- JAML
- ANKRD50
- AP1S2
- APOBEC3F
- ARHGAP18
- ARHGEF10L
- ARRB1
- ARSD
- AUTS2
- BIN1
- BMP2K
- BTK
- SMCO4
- C12orf75
- SPTSSA
- C1orf162
- CASP1
- CBFA2T3
- CCL4
- CCL5
- CD160
- CD2
- CD300A
- CD36
- CD86
- CD8A
- CD8B
- CEP78
- CHST12
- CLIC3
- COMT
- COQ2
- CRYBG3
- CSF1R
- CST7
- CTNND1
- CTSS
- CTSW
- CYBB
- CYFIP1
- DIAPH2
- DPY19L1
- EIF4EBP1
- ENPP4
- EOMES
- ABHD17A
- GASK1B
- CALHM6
- FEZ1
- FEZ2
- FGFBP2
- FGL2
- FKBP15
- FYB1
- FYN
- GLB1
- GLCCI1
- GLIPR1
- COLGALT2
- GNB4
- GNLY
- ADGRG1
- GZMA
- GZMB
- GZMH
- GZMK
- HEXB
- HFE
- HNMT
- HOPX
- HPSE
- IL15
- IL2RB
- ITPRIPL2
- KCNE3
- KDELR2
- KIAA0513
- KIAA1671
- KIF21A
- KLF4
- KLRC2
- KLRC3
- KLRD1
- KLRF1
- KLRG1
- KLRK1
- LAIR2
- LAX1
- LILRB1
- LIME1
- LLGL2
- LPCAT2
- MARCHF1
- MATK
- TMT1A
- MIAT
- MLKL
- MPEG1
- MS4A6A
- MS4A7
- MYBL1
- MYCL
- MYOF
- NCALD
- NCR3
- NKG7
- NLN
- NUDT16
- OGFRL1
- ORMDL3
- OSBPL7
- PAFAH2
- PAK1
- PATL2
- PDGFD
- PHLDB2
- PIK3AP1
- PRF1
- PRKCH
- PRR5
- PRRG4
- PTGDR
- PTPN4
- PTPRCAP
- PLAAT4
- RCAN1
- RNASE6
- RNF135
- S1PR5
- SAMD3
- SAMHD1
- SCARB2
- SH2D2A
- SIDT2
- SLC24A4
- SLC27A3
- SLC8A1
- SP4
- SPECC1
- SPON2
- STAT4
- SUMF1
- SYNE2
- SYTL2
- TARP
- TBX21
- TDRKH
- TFEC
- TGFBR3
- TMED7-TICAM2
- TMEM167A
- TNS3
- TRAJ17
- UBXN11
- XCL2
- ZFHX3
